Organism: Drosophila melanogaster
Source: FlyBase phenotype annotations (phenotypic class, or the anatomical structure affected)

Genes whose perturbation gives this phenotype (11):
- Bx (Beadex): Bx<hdpR590> PMID:10862744; Bx<hdpR590> PMID:10488342; Bx<hdpR26> PMID:9744867
- Chi (Chip): Chi<e5.5> (somatic clone) PMID:10862744
- dgo (diego): dgo<unspecified> PMID:18384764
- dsh (dishevelled): dsh<1> (anterior) PMID:18384764
- mew (multiple edematous wings): mew<81> (somatic clone) PMID:7789263
- mys (myospheroid): mys<8> PMID:10532829
- pk (prickle): pk<30> (anterior) PMID:18384764; pk<pk-sple-14> PMID:18384764
- Ras64B (Ras oncogene at 64B): Ras64B<Val14> (maternal effect) PMID:2838380; Ras64B<Val14.hs> (maternal effect) PMID:2838380
- Ser (Serrate): Ser<rev2-11> (somatic clone) PMID:8565848; Ser<RX82> (somatic clone) PMID:8565848; Ser<RX106> (somatic clone) PMID:8565848; 1 more
- stan (starry night): stan<unspecified> PMID:18384764
- Vang (Van Gogh): Vang<Tbs42> PMID:18384764

Further genes annotated to more specific terms (33):
- ab (abrupt)
- ap (apterous)
- Arf6 (ADP ribosylation factor 6)
- arm (armadillo)
- ct (cut)
- da (daughterless)
- dally (division abnormally delayed)
- Delta (delta)
- Dipr (Distal into proximal)
- Dll (Distal-less)
- elA (elbow A)
- Gart (GART trifunctional enzyme)
- H (Hairless)
- hh (hedgehog)
- hry (hairy)
- l(2)gl (lethal (2) giant larvae)
- N (Notch)
- noi (noisette)
- Notum (notum)
- nub (nubbin)
- numb (numb)
- pb (proboscipedia)
- Pkn (Protein kinase N)
- Poxn (Pox neuro)
- salm (spalt major)
- sc (scute)
- sens (senseless)
- shi (shibire)
- sina (seven in absentia)
- tkv (thickveins)
- Usp47 (Ubiquitin specific protease 47)
- vri (vrille)
- wg (wingless)

Phenotype: wing blade dorsal compartment
Parts of the wing blade and margin which develop from the dorsal compartment of the wing pouch.
Identifier: FBbt:00007165
Synonyms: dorsal wing blade
Parent terms: is a compartment; part of wing margin; part of wing blade
Child terms with annotated genes: dorsal row of wing sensilla (35)
